# uterine corpus sarcoma

Organism: Xenopus laevis
Source: Alliance of Genome Resources disease annotations
Evidence codes: IEA electronic annotation

An uterine corpus cancer that is located in the muscles of the uterus or located in other tissues that support the uterus.

Associated genes (2):
- tes.L (testin LIM domain protein L homeolog): implicated via orthology, IEA based on TES (Hsa)
- tes.S (testin LIM domain protein S homeolog): implicated via orthology, IEA based on TES (Hsa)

Identifier: DOID:5165
Synonyms: sarcoma of corpus uteri; sarcoma of uterus; uterine sarcoma
Parent terms: is a sarcoma; is a uterine corpus cancer
